Set: positive regulation of nervous system development
Species: Homo sapiens
Database: Harmonizome dataset GO Biological Process Annotations 2015
Description: Any process that activates, maintains or increases the frequency, rate or extent of nervous system development, the origin and formation of nervous tissue. (Gene Ontology, GO_0051962)
Link: http://amigo.geneontology.org/amigo/term/GO:0051962
Set type: biological process

Genes (328):
ABL2, ACSL6, ACTR3, ADCYAP1, ADGRL1, ADRA2B, ADRA2C, AGRN, AMIGO1, ANAPC2, ANKRD1, APOE, ARHGAP35, ARHGDIA, ARSB, ASCL1, ASIC2, ASPA, ASPM, ATF1, ATOH1, ATP8A2, AVIL, BCL2, BCL6,
BDNF, BEND6, BIN1, BMP2, BMP4, BMP5, BMP6, BMP7, BMPR2, BRINP1, BRINP2, BRINP3, CAMK1, CAMK1D, CAMK2B, CAPRIN1, CAPRIN2, CBFA2T2, CBLN1, CBLN2, CDC20, CDC50A, CDH4, CDKL3, CDKL5,
CDON, CLCF1, CNR1, CNTN1, COBL, CPEB3, CRP, CRX, CTNNB1, CUL7, CUX1, CUX2, CXCL12, CXCR4, CYB5D2, DAB1, DAB2IP, DCC, DCT, DICER1, DISC1, DIXDC1, DMRTA2, DNMT3B, DPYSL3,
DRD2, DSCAM, DUOXA1, DVL1, ECT2, EGF, ELL3, ENC1, EPHA3, EPHA4, EPHB1, EPHB2, EPHB3, EPO, ETV5, FBXW8, FES, FEZ1, FEZF1, FEZF2, FGFR1, FIG4, FKBP1B, FN1, FOXA1,
FOXA2, FYN, FZD3, GDF5, GDF6, GDF7, GDPD5, GFAP, GHRL, GLI2, GLI3, GOLGA4, GPER1, GPR37L1, GPRASP3, GPRC5B, GRM5, GSK3B, GSX2, HAP1, HDAC2, HES1, HEYL, HGF, HIF1A,
HMG20B, HOXD3, ID2, IFNG, IGF1, IL1RAPL1, IL2, IL6, IL6ST, ILK, IRX3, ISLR2, IST1, ITGA3, ITGB1, ITPKA, KATNB1, KCTD11, KIDINS220, KIT, LIF, LIG4, LIMK1, LIN28A, LPAR1,
LPAR3, LRP8, LRRC4B, LTA, LTK, LYN, MACF1, MAGI2, MAN2A1, MAP1B, MAPK8IP3, MAPT, MARK2, MECP2, MEF2C, MEGF8, METRN, MMD, MMD2, MOB2, MYRF, NAP1L2, NCMAP, NCOA1, NDEL1,
NDNF, NDRG4, NEFL, NEGR1, NEURL1, NEUROD1, NEUROD2, NEUROG1, NEUROG2, NEUROG3, NGF, NGFR, NKX2-2, NKX2-5, NKX6-1, NKX6-2, NLGN1, NLGN2, NLGN3, NOTCH1, NPTN, NRCAM, NRP1, NRXN1, NRXN3,
NSMF, NTF3, NTN1, NTRK1, NTRK2, NTRK3, NUMB, NUMBL, OBSL1, OLIG2, OPRM1, OTP, OXT, OXTR, PACSIN1, PAFAH1B1, PAK3, PALM, PARD3, PAX2, PAX6, PHOX2B, PLAG1, PLK5, PLXNB1,
PLXNB2, PPARG, PRKCH, PRKCI, PRKD1, PROX1, PRPF19, PSEN1, PTK2B, PTK6, PTK7, PTPRD, RAB11A, RAP1A, RAPGEF1, RAPGEF2, RARA, RARB, RELA, RELN, RET, RGS14, RGS6, RHOA, RND2,
RNF10, RNF112, ROBO1, ROBO2, SALL1, SCARF1, SCN1B, SEMA3A, SEMA4D, SEMA5A, SEMA7A, SERPINE2, SERPINF1, SETX, SEZ6, SHANK1, SHANK3, SHH, SHOX2, SKIL, SLIT2, SMAD1, SMARCD3, SMO, SNW1,
SNX3, SOX10, SOX11, SOX2, SOX8, SPAG9, SPEN, SPHK1, SRF, SRGAP2C, SRPX2, SS18L1, STAR, STK11, STK25, STMN2, SYNDIG1, TCF12, TCF3, TCF4, TENM3, TENM4, TGIF1, THBS2, TIAM1,
TIMP2, TLE6, TLR2, TNFRSF12A, TP73, TRIM32, TRIM67, TRPV2, TSPO, TWF2, UBE2V2, VEGFA, VEGFC, VLDLR, VWC2, VWC2L, WASF3, WNT3, WNT3A, WNT5A, WNT7A, XRCC2, XRCC4, XRCC5, XRCC6,
ZEB1, ZNF335, ZNF488
